Organism: Homo sapiens
Source: Alliance of Genome Resources disease annotations
Evidence codes: IEP expression pattern

Associated genes (1):
- MAPK1 (mitogen-activated protein kinase 1): marker, IEP PMID:21466243

Disease: childhood pilocytic astrocytoma
A pilocytic astrocytoma that occurs during childhood.
Identifier: DOID:6812
Synonyms: pediatric pilocytic astrocytoma
Parent terms: is a pilocytic astrocytoma
